# trehalose catabolic process

Organism: Homo sapiens
Source: Gene Ontology annotations
Aspect: biological process
Evidence codes: IBA biological aspect of ancestor; IDA direct assay

The chemical reactions and pathways resulting in the breakdown of trehalose, a disaccharide that consists of two molecules of glucose and is isomeric with sucrose.

Genes annotated directly (1):
- TREH (trehalase): involved in, IDA PMID:9427547; IBA

Identifier: GO:0005993
Synonyms: mycose catabolic process; mycose catabolism; mykose catabolic process; mykose catabolism; trehalose breakdown; trehalose catabolism
Parent terms: is a trehalose metabolic process; is a disaccharide catabolic process
